Organism: Homo sapiens
Source: LncTarD

Positively regulated targets (1):
- USP44 (ubiquitin specific peptidase 44): Gastric cancer, ceRNA(miR-143-3p), cell proliferation(+);cell migration(+);tumor growth(+); PMID 32445925

Regulator (lncRNA or gene): CircFOXO3
